Organism: Danio rerio
Source: Gene Ontology annotations
Aspect: biological process
Evidence codes: IEA electronic annotation

Genes annotated directly (3):
- evlb (Enah/Vasp-like b): involved in, IEA
- evla (Enah/Vasp-like a): involved in, IEA
- si:ch211-176g13.8 (si:ch211-176g13.8): involved in, IEA

Further genes annotated to more specific terms (76):
abitram, add1, add2, add3b, ap1ar, arhgef10, arhgef10la, arhgef10lb, arpin, baiap2a, baiap2l1a, baiap2l1b, baiap2l2b, brk1, capzb, cdc42ep1b, cdc42ep4b, cdc42ep5, cisha, cracd, cyfip1, cyria, dbnlb, fam49al, fhod1,
fhod3a, fhod3b, flii, gsna, hip1ra, hip1rb, im:7139070, kank1a, kank1b, kank2, kank4, limk1b, lmod1a, lmod1b, lmod2a, lmod2b, lmod3, mtpn, nck1b, pfn1, pfn2b, ppm1f, rhpn2, scin, scinlb,
si:ch211-203d1.3, si:ch73-362m14.4, si:dkey-23k10.3, si:dkey-40c11.2, sptb, sptbn1, sptbn2, ssh1a, ssh1b, ssh2a, ssh2b, synpo2a, synpo2b, synpo2lb, tesk1a, tesk1b, tmod1, tmod2, twf2b, vaspb, vill, wasa, wasf2, wasf3a, washc5,
zgc:109889

GO term: regulation of actin filament organization
Any process that modulates the frequency, rate or extent of actin filament organization.
Identifier: GO:0110053
Parent terms: is a regulation of actin cytoskeleton organization; is a regulation of supramolecular fiber organization
Regulates: regulates actin filament organization
Child terms with annotated genes: regulation of actin polymerization or depolymerization (55); regulation of actin filament bundle assembly (17); regulation of actin nucleation (9)
